microRNA set: RETREG1
Species: Homo sapiens
Database: miEAA, miRTarBase mature

microRNAs (2):
hsa-miR-1260b, hsa-miR-124-3p
